TG(16:1(9Z)/20:3(5Z,8Z,11Z)/20:3n6)
Homo sapiens, Harmonizome dataset HMDB Metabolites of Enzymes

Link: http://www.hmdb.ca/metabolites/HMDB48687
Set type: metabolite
Association: protein-metabolite associations by manual literature curation
Measurement: association by literature curation

Genes (34):
APOA1, APOA4, APOA5, APOB, APOC3, APOE, CD36, CEL, CES1, CETP, CPT1A, CPT1B, CPT2, DGAT1, DGAT2, LIPA, LIPC, LIPE, LIPF, LIPG, LPL, MGLL, MOGAT1, MOGAT2, MOGAT3,
MTTP, P4HB, PLB1, PNLIP, PNLIPRP1, PNLIPRP2, PNPLA3, PNPLA4, SLC27A1
